ovarian dysgenesis 8
Homo sapiens, Rat Genome Database disease ontology annotations

A 46 XX gonadal dysgenesis that has material basis in heterozygous mutation in the ESR2 gene on chromosome 14q23.

Identifier: DOID:0080500
Synonyms: ESR2-RELATED CONDITION; ODG8
Parent terms: is a autosomal dominant disease; is a 46 XX gonadal dysgenesis
Evidence codes: IAGP association of genotype and phenotype

Genes annotated directly (1):
- ESR2 (estrogen receptor 2): IAGP from ClinVar; IAGP from OMIM; IAGP from ClinVar PMID:25741868; 1 more
